Disease: Epidemic keratoconjunctivitis
Species: Homo sapiens
Database: DisGeNET, all sources
UMLS: C0014493
Class: Disease or Syndrome

Score below 0.1, mostly text-mined (6):
PLD3, CDK9, DSP, GJA1, CXCL8, TREM2
